Set: MP:0002647 decreased intestinal cholesterol absorption
Species: Mus musculus
Database: Enrichr library MGI Mammalian Phenotype 2017
Set type: genes associated with a phenotype

Genes (9):
Cd36 Cyp27a1 Soat2 Cyp7a1 Abcb4 Cyp8b1 Hsd3b7 Pnlip Muc1
